# PID_ERBB4_PATHWAY

Organism: Rattus norvegicus
Source: MSigDB C2, Enrichment Map gene sets
Note: members projected from human orthologs

Genes (35):
- Mapk3 (mitogen activated protein kinase 3)
- Nrg3 (neuregulin 3)
- Pik3r3 (phosphoinositide-3-kinase regulatory subunit 3)
- Itch (itchy E3 ubiquitin protein ligase)
- Cbfa2t3 (CBFA2/RUNX1 partner transcriptional co-repressor 3)
- Stat5a (signal transducer and activator of transcription 5A)
- Jak2 (Janus kinase 2)
- Ereg (epiregulin)
- Adam17 (ADAM metallopeptidase domain 17)
- Shc1 (SHC adaptor protein 1)
- Lrig1 (leucine-rich repeats and immunoglobulin-like domains 1)
- Stat5b (signal transducer and activator of transcription 5B)
- Pik3r2 (phosphoinositide-3-kinase regulatory subunit 2)
- Erbb2 (erb-b2 receptor tyrosine kinase 2)
- Tab2 (TGF-beta activated kinase 1/MAP3K7 binding protein 2)
- Nrg4 (neuregulin 4)
- Prl (prolactin)
- Btc (betacellulin)
- Prlr (prolactin receptor)
- Wwp1 (WW domain containing E3 ubiquitin protein ligase 1)
- Pik3cb (phosphatidylinositol-4,5-bisphosphate 3-kinase, catalytic subunit beta)
- Hbegf (heparin-binding EGF-like growth factor)
- Erbb4 (erb-b2 receptor tyrosine kinase 4)
- Pik3cd (phosphatidylinositol-4,5-bisphosphate 3-kinase, catalytic subunit delta)
- Wwox (WW domain-containing oxidoreductase)
- Pik3r1 (phosphoinositide-3-kinase regulatory subunit 1)
- Grb2 (growth factor receptor bound protein 2)
- Dlg4 (discs large MAGUK scaffold protein 4)
- Mdm2 (MDM2 proto-oncogene)
- Mapk1 (mitogen activated protein kinase 1)
- Fyn (FYN proto-oncogene, Src family tyrosine kinase)
- Nrg1 (neuregulin 1)
- Nrg2 (neuregulin 2)
- Grin2b (glutamate ionotropic receptor NMDA type subunit 2B)
- Nedd4 (NEDD4 E3 ubiquitin protein ligase)
